Lingula (I), molecular layer
Mus musculus (genes given as human orthologs), Harmonizome dataset Allen Brain Atlas Adult Mouse Brain Tissue Gene Expression Profiles

Set type: tissue
Association: gene-tissue associations by differential expression of gene across tissues
Measurement: gene expression by in situ hybridization

High expression (1644):
OSM CCDC25 C4orf51 COG7 IGFBP7 LCN9 GNG5 CLEC4D SMPDL3A PDPN TREM2 MAN2B2 C1GALT1C1 TMEM72 ACBD4 STXBP3 NPC2 WDR86 RAB22A CTSV ABCA4 NEURL3 SLC25A17 DAB2 BICC1
AMFR EFS DSG2 TMEM33 RNASE6 SORBS3 BPNT1 ITPK1 ITGB2 CLIC6 CLDN2 HEMK1 PLXNB2 FZD4 RSPH3 CLDN1 SGK1 NUCB1 S100A1 PABPC1 GM2A KDM4D HIRA ST6GALNAC2 ATP11C
CTDSP1 CAB39L DHX29 PDIA6 IZUMO1 CCDC120 CTSC SUCLG2 ELOVL7 CDV3 CCT2 PDIA4 COL4A5 DNAJB11 TMC7 EVC2 CGNL1 ARL6IP1 BMP6 NAALADL2 DSTN DOCK6 MROH7 RNASET2 FER
CLDN4 CRELD2 FAM151B ACACB STEAP1 ORMDL3 CUL4B QPRT BFSP2 MSX1 KRT18 TP53INP2 RGS5 SLC22A17 SLC19A1 ESAM DRC7 PHLDB2 YIF1A UBE2U EPHX1 CEMIP SLC5A3 CALU ECH1
COL8A2 HSPB8 POLE4 DARS1 RSBN1 C16orf90 ATOX1 FXYD1 MAPK1IP1L RFC2 GNS ALDH2 ETFB ATG9B PLS1 C5orf15 MGMT NFE2L1 GANAB IL11RA MYO7A TPT1 ELAVL1 SSC4D ZC3H6
YIPF6 RBM47 SERPINH1 F11R MYRFL TMEM176B PRPS2 MIMS1 ZKSCAN5 ACAD8 TXLNA KCNE2 IL22RA1 LEPR GAS6 SPINT2 DCUN1D1 HTR2C COL9A3 PCOLCE2 FCHO2 GLB1L3 STEAP2 GGH B2M
MAPKAPK2 SH3D19 CFLAR FRMPD4 ACE LY6G5B RPS10 MCCC1 CSRP2 SLC31A1 NUAK2 SCUBE3 POMGNT1 CLU TSPAN31 AOPEP EXOC3L1 SLC29A4 SLC16A2 CD82 FLNA CA12 CD9 LAPTM4B CDH5
TIMP3 MRPS18A TNS1 CP EZR STRIP2 F13A1 C1QTNF5 LSMEM1 SMIM23 GOLPH3 EPN3 FKBP14 ARMC2 CPED1 ITPKB CEP85 AQP1 CFAP126 CACHD1 STRA6 AHCYL2 AVPR2 TULP3 SYNE2
ZDHHC23 PABPC1L ACY3 FURIN CCDC14 PDZD11 F5 TGFB2 YAP1 RPS15A AMER1 BCAM CD63 ANGPTL2 SLC24A5 STX18 CHID1 HTR2B KCNK7 DPCD RPL13 USP2 LYZ TXNIP TMEM237
MECOM BCAR3 RHOA COX6B2 ID1 MXRA8 CROCC PRLR PHACTR2 KCNJ13 RP2 PKD1L2 TTR WLS ALDH7A1 STON2 RDH5 HNRNPF TOB1 SPG11 ZFP69 PBXIP1 FAM3B A2M KIF1C
KICS2 TMEM263 LOC102288414 FAT1 CCDC80 CCDC13 UBXN7 CAT HSP90B1 FKBP2 SLC39A12 FOXR1 TBC1D2 LUM ETFA FHAD1 CACFD1 SLC33A1 CNN3 GALK1 ZNF106 DIAPH1 ITPRIPL1 PPIB HIGD1B
ALKBH1 PPY ZNF780A MLEC PDIA3 ATP11A MYLIP SEMA3B FADS1 CEP192 TP53 NEDD1 IFT81 NOX1 TMED9 FAP EOGT PARVA PLTP LGALS3BP NID2 IGDCC4 SLC4A2 SNAP23 GCNT3
LIN7C OIT3 CFH DMC1 UBE2R2 HNRNPA2B1 WFDC2 TSPAN33 LTBP3 PWWP3B TRPM7 MFRP MLF1 DLG3 SLC35D2 CKLF DNAJC3 EXOSC6 TMED7 AAR2 CLPS CCNO SOX13 SOSTDC1 PDGFRB
CCDC138 SLC23A2 SLC4A5 EMB EPGN STARD13 PIGV SURF4 NAAA RHOD SERPINF1 ITGB8 OGDH METRN MOXD1 CAPSL PLEKHG3 TRABD RBP1 COL8A1 MR1 TIE1 GNPDA2 ACOX1 HADHB
FAM227A IGFBP2 CCND3 DBX1 SELENOS SLC6A20 SLC26A11 CDR2 CXCL12 CRHR2 AMPD3 DBI CYB561 ITGB5 NUP153 ZFP36L2 ABCD3 COBLL1 FOXA3 CA14 HYAL3 CRB2 WHRN SLC30A5 ABO
COL1A2 MMP2 MSI1 TCF23 ALPL CYP4F2 DUSP12 SPDL1 NDE1 TBC1D1 SON RAB5IF TMEM186 ATP1B3 MTHFR PLEKHG2 SAYSD1 SLC5A6 TRPV4 FMNL3 VCAM1 FAM234A PPFIBP2 KL FADS2
PSD2 SGMS2 KIRREL2 SLC39A7 CPT1A ARHGAP10 FBXL19 TBCD STON1 SRP68 LETM1 IL17RE ABCC1 MAP3K13 PTPN13 SMO HFE ITIH5 LIMD1 FLT1 DIO1 IGSF5 SPRY1 EHD4 ABCG8
EFEMP1 SFT2D2 SS18 CCDC174 SPCS1 WFIKKN2 NPAT RUSF1 TOP3B WDHD1 TMCO1 SOD3 HMOX1 HSPA5 TMEM108 FOLR1 PARP4 ADGRE1 COLEC12 CDC42BPG RHPN1 ABRAXAS2 AEBP1 HIGD2A STRA13
WNT16 TP53BP2 RGCC LRP1 BGN CALML4 COX4I1 BCAT2 TLN1 INMT RNF10 FZD7 PCIF1 PSMD12 ACADL PYROXD1 STIM2 C1orf115 ZNF565 ASB14 C1S LTBR CYSLTR1 ID3 FAM229B
VAMP3 SMPD1 DNAJC1 HSPG2 LTC4S MAVS PTGR2 RNF7 YIPF3 VAMP8 SLC67A2 CDH3 ACSL1 HES2 DCLK1 KRTCAP2 SPRTN PIP5K1B TGFBR2 ACAA2 PTPRA MRPL49 KIF9 SLC20A2 GPX4
POU2AF3 KAZALD1 CD55 HIPK3 CHD1 ATP7A EPB41L2 CCL11 CHMP2B FBXO36 MIER3 COCH LRRC58 LAMB1 CLIC3 ERBB3 CTNNAL1 CFAP263 CD81 TBC1D9 CD68 MRGPRG ADAM32 ENPP2 AP5B1
EPCIP ARMC3 VASN KIF13B PLAT BBX CLMB ZNRF4 CNPY1 LAMP2 PPCS INO80D ZBTB49 OLFML1 TRPM3 ERICH6B GALM PHYH VWA3A DDX60 CLEC4G CRISP1 CRTAM WWC1 SIN3B
MAPK4 HERPUD1 ARTN HYAL4 FOXF1 CFAP69 SPATA18 NWD1 COL9A2 KCTD14 TC2N SELENBP1 INTU MYO1E FOXC1 SPARC ODAD1 USP40 MGP PLPPR1 RIDA NOTCH2 STXBP2 PDE12 QNG1
ATP13A3 UBL5 ARHGEF19 SLC27A1 UGT2A2 PRELP DNAH6 UBXN10 DDR1 BBOF1 COL4A1 PRSS21 NUDT12 RANBP6 TMEM98 CYP2C18 MYCBPAP SNTB1 SNX19 ADIPOQ RPP14 ADGRA3 TXN MRPS31 YWHAE
ABHD2 HEXA CFAP54 ITGB1 CFAP91 ECRG4 EEF1A1 IDH2 HNRNPH2 LGMN TMED10 DNAAF3 FNDC3B PTPRC CYYR1 WDR77 PDLIM4 LAPTM4A RBL2 TSPAN8 NR1I3 FKBP9 MYF5 MICALL2 EMP1
IFT140 TRAPPC11 BAHCC1 TCIM MBD2 ZDHHC7 NAALADL1 NOAZFP TMOD3 LSM14A EGFLAM PHKB SNORC DNALI1 CD177 MYH14 CHCHD3 PCCB SNTA1 TMX1 FGD4 COL13A1 TMBIM1 FOXJ1 AGR3
POFUT2 KLF2 ELF3 GCKR SHBG TTC21A HYOU1 PTOV1 TMT1A RARRES2 FANCM CEP70 DDX5 H1-6 PYGB MKKS SDC2 NDUFA3 PLAGL1 ADIPOR1 F11 FREM1 NIBAN2 CEP63 PRORP
ACADSB SEPTIN9 OSR1 PRKAA2 THBS1 IQCF1 URB1 SOAT1 CTNNA1 PM20D2 OCA2 ENG MITF RNF217 HINT3 PRR32 DHRS3 DCAF11 CDC50B SELENON TNFAIP8 CFAP44 MAN1A1 LOXL2 PMEPA1
NUP210 TMEM184C TRIP11 EPAS1 MFGE8 TMTC1 MIGA1 RNH1 SDF2L1 NAA16 PTX4 CD69 SNRNP200 CFAP43 ZNF326 GTF2IRD1 HPGD RGS13 XPA ODR4 CARD9 BST1 TMEM255B AASS PIGP
RPN1 RNASE1 UAP1L1 FBN1 PGPEP1 RDH10 CBY1 MED4 ANO4 CD300LG MRPS6 ANTKMT IGFBP4 COX7B ARL6IP6 UQCR11 TM2D2 ZNF276 SACK1C MS4A7 UBE2Z FITM1 EFEMP2 SLC24A4 CCDC38
PRRX1 RAB21 NXN ANKRD29 GADD45G ZNF598 H1-2 ACBD5 TEX264 FAM161A SPAST FBXL13 CLPB CA2 MAN2B1 CLEC14A P3H2 HEXIM1 SMC1A PPM1H TTC33 GNAI3 UGT2B7 RABEP1 DOK7
ZPBP LAMP3 TDRD9 ERLIN2 TGIF2 TMEM204 NECTIN2 ATP6V0A2 TAX1BP1 NHS OR1D2 UBE2L3 CHDH NDUFA7 F2RL3 ATP5MC1 SYDE1 CCDC178 DNAJC4 PDGFB SLC39A13 AGTRAP PRXL2A LCN10 CASS4
IGFN1 COQ9 CPNE2 TCN2 PSME2 SPAG16 CAVIN1 SSR1 ATP2C1 PALMD ZC3H4 ZNF567 DOCK7 RUMY1 RNFT1 NAGLU C1orf159 PPP6R1 DYNLRB2 LRP5 UBXN1 HEPHL1 SYPL1 WDR35 CST3
FKTN CCDC117 LATS2 FHIP1A ING3 LRRIQ1 HDGFL2 OTOR TMEM47 MNMIP1 ZNF566 METTL18 DPEP1 METTL3 MICB LYRM9 ACBD7 DLL4 TM4SF1 TAOK2 NEK9 MAP3K19 FAU ATG3 SLC37A2
MAMDC2 SLC2A12 SLC4A10 ZNF438 COL6A6 TINAG CFAP52 UNC119B DRC10 INPPL1 ODAD4 CNOT9 OAT SNX4 DHX40 C4orf17 FRAT2 MED1 FAM216B TSN PRKCSH ATP2C2 TMEM212 CATSPER1 STXBP4
PRDX4 PTPRB THYN1 RASEF RNF185 LRATD2 ADAMTSL1 CNOT2 PABIR1 SLC13A4 MCFD2 C11orf65 RPL7 HDAC10 C11orf97 SH3KBP1 LRP6 BMPR1A ECM2 GPR18 NPBWR1 OAZ2 URB2 CEP295 COL5A1
CLIP1 ZNF507 ERCC4 AHNAK MFSD12 HAPLN2 SLC16A9 RAVER1 TRPM5 ATR ATP6V1G3 MISO1 GPSM3 HSPA2 CLMN CHSY1 PPP1R1B DHRS4 LAMC3 COX4I2 NADK PTPRK AQR CELSR1 OVCA2
DYRK1B EGFL8 HYCC1 ADH1C DNAI4 DOCK11 NEXN TIMM29 PGK1 LRRC14B PNP C9orf50 MIF4GD TK1 CD6 LRP2BP SPTSSA ATP6V1G1 GLTPD2 C20orf96 DENND2B PLA2G7 HS1BP3 S1PR3 KIRREL1
VPS4B CDH17 SDC4 REM1 ATF5 CFAP300 ANXA2 ADHFE1 GADD45A SPATA20 CCDC177 KLHDC7A CCL25 STK39 KMO SULT1C3 MMUT MORN1 PHGDH DDX31 CIC NEK3 IBTK ANTXR1 KCNJ8
LAMA5 PTGDS ISYNA1 RIN3 CHLSN FANCD2OS BSG SH2D7 RELA DDX3X WWC2 PDK4 LAMB2 SIGLEC8 TNS2 BPIFB2 MYO10 NPPC FERMT2 FGFR2 SAXO4 TTLL6 GTPBP10 COPZ1 TTLL5
PRDX5 ACADM AGPAT2 VPS50 SMC1B ZNF672 IGFBP3 RAG2 CKMT2 SCRN3 FCGR2A SCARF2 PRDX1 MATN2 TICAM1 MOCOS CD3G CHIT1 NPM3 CEBPG SLC30A7 ADGRG4 VHL MCM8 SLCO6A1
QRICH2 ARHGAP12 UGT1A4 ARL3 EYA4 CDADC1 ABHD15 EXOC5 NDUFS3 B3GNT7 GRB14 C1QA SIL1 OTX2 DEGS1 CLTRN OR4C45 ARFIP1 SRA1 PLIN4 SPAG8 TRMT9B HOXC9 P4HB ATP1A1
MTHFD1 BRD2 CYP2R1 RNF41 TCHHL1 BLOC1S5 JADE2 PDHA1 RHBDD1 EDNRB UACA EP300 CCDC157 NDUFAF7 FUCA1 PIK3IP1 EBPL TNPO1 VAT1L TPRKB FASTKD2 FAM221A TMEM37 MACROD2 ANXA11
TAX1BP3 PRPF40B COL4A3 TGS1 PDLIM5 UBAP2 DISP1 NDUFB7 CMTM7 ACVR1 ELOVL6 EIF2A OR10Q1 ARL4A PTCHD3 MON1A ACADVL DHTKD1 UBE2D2 BRF1 GLB1 RANBP10 RGN FYRD1 GIGYF2
TMEM205 TMEM61 CHCHD10 SLC9D1 GPX2 MPI ZDHHC12 CFAP65 USP33 EPPK1 SH3BGRL CA1 CFAP161 PIGS SBK3 SRSF9 TPPP2 LPAR6 C22orf23 TRPT1 SLC15A3 FAM181B GNAT3 TXLNG EVA1B
NDP HADHA UTP6 SNX9 DCAF4 SFXN4 FAM162B PCOLCE IGF2R GLIS3 PTP4A2 SREBF1 VIM ZNF579 TEKT1 CDK7 TMEM221 MCAT TMC4 C6orf141 ACKR4 FAM107A ECSIT ZAN NUP98
PLK5 AP3M1 EPHB4 SNX22 ATP5MK HPS6 CNOT1 SRD5A3 NLRP12 CA7 LRPAP1 TNIP3 EFL1 APOE AGO2 CDKN2AIP TCTN2 PCDHGC3 ADORA2B REC114 IRAG1 MSS51 KPTN BLOC1S1 RPP25L
RTRAF C1orf50 GHR RNF166 MPV17L2 RTL4 PADI4 CEP128 METTL23 CTNND1 VGLL4 MFSD11 PDP2 WFIKKN1 PKN2 SRPRA SPATA24 SH2D4A SLC28A3 CNST DNAH12 RELN CA5B GRM4 MYRIP
SPEF1 C8B GJD4 MYLK ZNF266 AKT2 MUCL3 CHCHD4 SLC25A13 TAS2R16 ADAP2 ASCC1 SCGN SSUH2 USP54 TMEM232 MIER1 MMP14 SVEP1 ARHGAP30 LRRC1 SMG6 OR5AR1 DENND4C CISH
AFP PFDN5 ZNF180 PCNX4 GTF2A1L CFAP100 GJB6 ST13 CRAMP1 C1R WIPF1 MSN LRRC8A TMPRSS11A TSPAN3 IRGM MYBPC1 DSP NDOR1 STEAP4 ANXA6 ZYG11A LGALS9B MORN2 GPR176
ZW10 GABPA LDAF1 ESM1 GKAP1 PTGDR2 DDX49 LRRK2 AK7 IMPA2 CCNK SLC35E4 ZNF616 TSSK4 ZSCAN29 STK36 SLC39A4 PARP10 ALKBH5 C19orf18 S100A8 ZNF799 PRRG4 HSF5 SUOX
TNFRSF1A CSTB FAM120A TJP3 MOB1B ZNF14 FOXP4 AOX1 PIR DNAJB7 SURF6 DRC11 TRIOBP TNN KREMEN1 EEF2KMT OR1S1 AGRP GFRAL CFAP95 AK4 KANK1 CDHR1 AP1S2 ARMCX2
TRIM47 DAO NINJ1 CEP120 SLC22A13 ZBTB20 IDE THBD LASP1 UTP11 LRRC10B LIAT1 ABCA13 IL6 TEX9 ATF3 NDUFA1 EFHC2 CRIP3 FMO5 USHBP1 MRPL57 SLC34A3 ZNF175 TUBE1
TAS2R39 AXL AJUBA GDF9 ZNF780B TECRL AGXT2 MYO6 JHY TTC38 DPY19L4 MYL6 MARCHF8 TMEM181 AP3B1 CCNG1 PTH1R PCDHB1 REPS1 RPS17 EIF4EBP3 TSPO TMEM44 VGLL1 ADAMTS6
LAYN PRSS38 ROPN1L TMEM62 MGAT4B SMAD6 NEK5 SFI1 TIMD4 CDS1 ZUP1 SHC4 CCDC61 PGK2 PATJ PLCB2 TIMM22 RRP15 PARPBP CGAS PAQR6 PTTG1IP COL15A1 SLC35D1 GREB1L
PITX1 TMEM225 PRSS58 SNAP29 ANXA5 MINDY4 CEP126 CKAP2 CTNNB1 C19orf38 PHPT1 PLAAT3 KDM2B SPN C8orf82 WDR73 DCDC1 SALL4 ETFDH ADAMTSL2 RAB3IL1 SGMS1 FAM117A NAA50 PGC
ATAD2 LEO1 PTBP1 CEP57 IL4R TMED6 CAMKMT MTRF1L ARAP1 PTGER1 DXO HIPK1 CSNK1D DAPP1 OR5J2 SLAIN2 CYC1 ARF4 COL4A4 SYTL1 PHC2 SRMS SNED1 PBX1 SYAP1
GATA2 TMEM26 LHX1 KLC4 CORO2A LPP PDSS1 FAM124B TNFSF8 IQUB CPA2 SUZ12 DUSP13B CFAP299 HYKK CD164 MRPS15 MS4A2 FAN1 STPG4 PCDH9 PLBD2 FANCE MOSPD1 ARHGAP31
FIGN KIF27 SLC16A4 MCM2 MOV10L1 PPIL6 TOR3A VWA5B1 FXR1 ZC2HC1C ITGA5 HAUS1 DRC1 EGR4 RASAL3 SPOPL CCNL1 ZBTB42 CNDP1 VSIG8 CENATAC RHOF GAL3ST2 GDF10 TMF1
H1-8 PLA2G4D ID4 MPEG1 KRT6B CRAT BCL2A1 COX18 TNFSF14 CXorf66 MRPS28 KCNJ10 RAP1B CCDC15 SPA17 ALS2 B3GNT2 CCDC47 CCDC28B FAM111A DIPK2A DYNC2LI1 LRP8 CDKN1A TG
HINFP CXCL14 FAM107B KANK2 KLHL26 TBC1D8B ZIC1 PMM2 ZNF354B AQP4 SERPINB4 RADIL HYAL2 FKRP TEAD1 ZCCHC4 SLIT2 FAM53C DUS3L DACH1 IQCK FGFBP3 GKN1 RNF181 BOLA3
NPR3 PTCHD4 HMG20B SLC25A31 TSHZ2 MYDGF TMEM220 PXMP2 TMED3 OR4E2 ZNF558 PDZD7 MIA TAS2R38 PRDM5 TBX20 TRIML1 RGSL1 SRD5A1 COL4A6 RAB34 PSME3IP1 TOM1L1 SGCB TREX2
SCARB1 CXCL10 CFAP157 OGFOD3 CDH15 CASP2 DCLRE1C SLC10A7 PPP1R27 C1QB POSTN ABLIM1 NSUN7 PDX1 PEX11B GPX8 DCST1 MIDN SNUPN CNFN TIGD4 BRI3 KLHL32 HBEGF HIPK2
ATXN7L1 STK17B NXPH4 HSD11B1 RUSC1 PARP12 INKA1 DNAI3 PLCE1 NFKBIL1 IL7 TMEM250 GIT2 PDE5A PGBDF IL6ST RPL19 C2orf81 TAS1R3 PLSCR5 DPP7 IL12RB2 PGLS KIF15 GSAP
GP1BA PNMA3 DLAT SEMA4C COX6A1 MAP2K7 KRT81 CLPSL2 LRRC34 JMJD6 SNF8 PRPF4 AK9 ALDH4A1 COL1A1 TMEM135 ARL5A LYRM4 CDC42EP4 TMEM216 FXYD5 KRT17 NTRK2 PTRHD1 TSPAN15
LDHA TEX26 NRN1L TP53I13 TRPC3 INHBA SAMD8 OPRD1 AGPS MICOS10 PDGFRA DNAAF19 FSHR RPRD1B ATP6V0D2 GRIN2C UTS2B ASIC5 DCX
